Organism: Danio rerio
Source: Gene Ontology annotations
Aspect: biological process
Evidence codes: IEA electronic annotation; IGI genetic interaction

Genes annotated directly (2):
- ube2ia (ubiquitin-conjugating enzyme E2Ia): acts upstream of or within, IGI with ZFIN:ZDB-GENO-171005-13, ZFIN:ZDB-MRPHLNO-061227-2 PMID:28285006 | involved in, IEA
- ube2ib (ubiquitin-conjugating enzyme E2Ib): acts upstream of or within, IGI with ZFIN:ZDB-GENO-171005-13, ZFIN:ZDB-MRPHLNO-061227-2 PMID:28285006 | involved in, IEA

GO term: embryonic heart tube elongation
The developmental growth that results in the increase in length of the embryonic heart tube. The embryonic heart tube is an epithelial tube that will give rise to the mature heart.
Identifier: GO:0036306
Parent terms: is a animal gross anatomical part developmental process; part of embryonic heart tube development
